microcephaly, epilepsy, and diabetes syndrome 2
Xenopus tropicalis, Alliance of Genome Resources disease annotations

A microcephaly, epilepsy, and diabetes syndrome that has material basis in homozygous mutation in the YIPF5 gene on chromosome 5q31.

Identifier: DOID:0070831
Synonyms: MEDS2
Parent terms: is a microcephaly, epilepsy, and diabetes syndrome
Evidence codes: IEA electronic annotation

Associated genes (1):
- yipf5 (Yip1 domain family member 5): implicated via orthology, IEA based on YIPF5 (Hsa)
